fatty acid elongation in mitochondria
Homo sapiens, Harmonizome dataset KEGG Pathways

Set type: pathway
Association: protein-pathway associations from curated pathways
Measurement: association by literature curation

Genes (10):
- ACAA2 (acetyl-CoA acyltransferase 2)
- ECHS1 (enoyl-CoA hydratase, short chain 1)
- HADH (hydroxyacyl-CoA dehydrogenase)
- HADHA (hydroxyacyl-CoA dehydrogenase trifunctional multienzyme complex subunit alpha)
- HADHB (hydroxyacyl-CoA dehydrogenase trifunctional multienzyme complex subunit beta)
- HSD17B10 (hydroxysteroid 17-beta dehydrogenase 10)
- HSD17B4 (hydroxysteroid 17-beta dehydrogenase 4)
- MECR (mitochondrial trans-2-enoyl-CoA reductase)
- PPT1 (palmitoyl-protein thioesterase 1)
- PPT2 (palmitoyl-protein thioesterase 2)
